# fatty acid in-chain hydroxylase activity (GO:0052722)

Organism: Homo sapiens
Source: miEAA, GO Annotations indirect mature

microRNAs (1):
- hsa-miR-9-5p
